Organism: Caenorhabditis elegans
Source: WormEnrichr library GO Cellular Component AutoRIF Predicted zscore
Set type: genes predicted for the term from their co-expression with genes already linked to it

Genes (200):
aap-1 act-2 ani-1 apc-1 apr-1 ari-1.4 aspm-1 athp-1 athp-2 B0205.1 B0205.9 bath-2 bltp-2 bmk-1 brc-1 brf-1 bub-3 C08F8.3 C28A5.1 C49F5.6 C50B6.3 C50F2.2 capg-1 capg-2 ccep-97
cdc-5L cdk-1 cdl-1 ced-4 ced-9 cfp-1 chk-1 citk-2 cku-70 ctf-4 cyb-1 cyk-4 D2030.8 dcap-2 dnsn-1 dog-1 dpl-1 drsh-1 dsb-2 dscc-1 dsh-2 duo-3 dut-1 efl-1 emb-5
ergo-1 eri-1 F10E9.3 F12F6.1 F26G1.1 F40F8.11 F41G3.6 F46B6.5 fbxa-206 fcd-2 fzy-1 gei-6 gfl-1 gld-3 gldr-2 glp-1 gon-14 gon-4 gsox-1 H04D03.2 hcf-1 hcp-1 hcp-4 hcp-6 hel-1
him-1 him-17 hira-1 hrpf-2 hrpk-2 hsr-9 icp-1 ifet-1 ints-7 isw-1 jhdm-1 kle-2 klp-19 lag-1 lex-1 lin-35 lin-53 lin-54 lin-65 lsd-1 mbtr-1 mcm-10 mcm-2 mcm-3 mcm-4
mcm-7 meg-2 meg-4 mei-1 mes-4 mig-5 mip-2 mre-11 mrg-1 mut-7 nasp-2 ndc-80 nefr-1 nfi-1 nop-1 npp-10 npp-19 npp-21 npp-3 npp-5 npp-6 npp-8 orc-1 orc-4 orc-5
pash-1 patr-1 pcmd-1 pcn-1 pig-1 plk-1 pola-1 pold-1 pole-1 pqn-59 pri-1 prp-8 rad-51 rae-1 rcor-1 rfc-3 rif-1.1 rmh-1 rnr-1 rpa-1 rpb-3 rsa-2 rtfo-1 scc-1 scc-3
set-21 set-24 set-5 sftb-1 sgo-1 sin-3 skp-1 smc-3 smc-4 smc-5 smc-6 smgl-2 sna-2 snpc-4 spd-2 spt-16 srgp-1 ssup-72 sumv-1 sun-1 sur-2 swsn-2.2 swsn-7 T07F8.4 T16G12.6
T19H12.2 T24D1.2 tba-1 tbp-1 tftc-3 tim-1 top-2 trcs-2 ubr-5 ulp-2 unc-59 usp-46 vrk-1 W03C9.2 wapl-1 wee-1.3 xpo-1 Y106G6H.6 Y119C1A.1 Y24F12A.1 Y37E11AL.3 ythc-2 zen-4 ztf-8 zyg-12

Set: nuclear chromosome part (GO:0044454)
